Organism: Mus musculus
Source: miEAA, GO Annotations indirect mature

microRNAs (80):
mmu-let-7b-5p mmu-miR-101a-3p mmu-miR-101b-3p mmu-miR-1192 mmu-miR-1247-5p mmu-miR-125b-5p mmu-miR-129-5p mmu-miR-144-3p mmu-miR-146a-3p mmu-miR-149-5p mmu-miR-150-5p mmu-miR-155-5p mmu-miR-15a-5p mmu-miR-17-5p mmu-miR-181a-5p mmu-miR-181b-5p mmu-miR-181c-5p mmu-miR-181d-5p mmu-miR-182-5p mmu-miR-185-5p mmu-miR-186-5p mmu-miR-1903 mmu-miR-199a-3p mmu-miR-19a-3p mmu-miR-19b-3p
mmu-miR-204-5p mmu-miR-214-3p mmu-miR-26a-5p mmu-miR-290a-5p mmu-miR-292a-5p mmu-miR-296-3p mmu-miR-297b-3p mmu-miR-298-5p mmu-miR-29b-1-5p mmu-miR-3065-5p mmu-miR-3073a-3p mmu-miR-324-3p mmu-miR-329-3p mmu-miR-335-3p mmu-miR-340-5p mmu-miR-342-3p mmu-miR-342-5p mmu-miR-344d-3p mmu-miR-344e-3p mmu-miR-3473a mmu-miR-34b-5p mmu-miR-350-3p mmu-miR-351-5p mmu-miR-362-3p mmu-miR-362-5p
mmu-miR-377-3p mmu-miR-410-3p mmu-miR-425-5p mmu-miR-466a-3p mmu-miR-466d-3p mmu-miR-466d-5p mmu-miR-466e-3p mmu-miR-466f-3p mmu-miR-466i-3p mmu-miR-466i-5p mmu-miR-466k mmu-miR-466l-5p mmu-miR-466m-3p mmu-miR-466n-3p mmu-miR-466o-3p mmu-miR-467g mmu-miR-495-3p mmu-miR-5101 mmu-miR-5113 mmu-miR-5119 mmu-miR-669m-3p mmu-miR-694 mmu-miR-703 mmu-miR-709 mmu-miR-7b-5p
mmu-miR-802-5p mmu-miR-875-5p mmu-miR-881-3p mmu-miR-882 mmu-miR-9-5p

microRNA set: positive regulation of protein localization to cell surface (GO:2000010)
